GO term: NF-kappaB complex
Species: Sus scrofa
Database: Gene Ontology annotations
Description: A protein complex that consists of a homo- or heterodimer of members of a family of structurally related proteins that contain a conserved N-terminal region called the Rel homology domain (RHD). In the nucleus, NF-kappaB complexes act as transcription factors. In unstimulated cells, NF-kappaB dimers are sequestered in the cytoplasm by IkappaB monomers; signals that induce NF-kappaB activity cause degradation of IkappaB, allowing NF-kappaB dimers to translocate to the nucleus and induce gene expression.
Identifier: GO:0071159
Parent terms: is a nuclear protein-containing complex
Child terms with annotated genes: NF-kappaB p50/p65 complex (2)
Aspect: cellular component
Evidence codes: IEA electronic annotation

Genes annotated directly (1):
- RELA (RELA proto-oncogene, NF-kB subunit): part of, IEA

Further genes annotated to more specific terms (1):
- NFKB1 (nuclear factor kappa B subunit 1)
